Phenotype: ovarian follicle rupture
Species: Danio rerio
Database: ZFIN single-gene phenotypes, by affected structure or process
Description: Disruption of theca cell layer releasing follicular fluid and/or the oocyte.
Identifier: GO:0001543
Parent terms: is a ovulation cycle process; part of ovulation from ovarian follicle
Aspect: biological process

Genes whose perturbation gives this phenotype (1):
- pgr (progesterone receptor): (disrupted) pgr<ecu2/ecu2> (TU) ZDB-PUB-150409-2; (disrupted) pgr<ecu3/ecu3> (TU) ZDB-PUB-150409-2; (disrupted) pgr<ecu1/ecu1> (TU) ZDB-PUB-150409-2
